Organism: Mus musculus
Source: Rat Genome Database disease ontology annotations
Evidence codes: IMP mutant phenotype; ISO sequence orthology

Genes annotated directly (2):
- Chrm4 (cholinergic receptor, muscarinic 4): ISO from CTD PMID:15273762
- Cnp (2',3'-cyclic nucleotide 3' phosphodiesterase): IMP PMID:22473874

Disease: Catatonia
A neuropsychiatric disorder characterized by one or more of the following essential features: immobility, mutism, negativism (active or passive refusal to follow commands), mannerisms, stereotypies, posturing, grimacing, excitement, echolalia, echopraxia, muscular rigidity, and stupor; sometimes punctuated by sudden violent outbursts, panic, or hallucinations. This condition may be associated with psychiatric illnesses (e.g., SCHIZOPHRENIA; MOOD DISORDERS) or organic disorders (NEUROLEPTIC MALIGNANT SYNDROME; ENCEPHALITIS, etc.). (From DSM-IV, 4th ed, 1994; APA, Thesaurus of Psychological Index Terms, 1994)
Identifier: DOID:9008639
Synonyms: Catatonias; Lethal Catatonia; Lethal Catatonias; Malignant Catatonia; Malignant Catatonias; Organic Catatonia
Parent terms: is a Neurobehavioral Manifestations
